Kinase: CHUK (component of inhibitor of nuclear factor kappa B kinase complex)
Species: Homo sapiens
Database: KEA3, prePPI library
Content: binding partners predicted by PrePPI

Interacting proteins (1276):
AAK1 ABI1 ABL1 ABL2 ACAP2 ACIN1 ACVR1 ACVR1B ACVR1C ACVR2A ACVR2B ADAM9 ADORA2A ADRB2 AFG3L2 AGAP1 AGAP3 AGFG1 AGGF1 AGR2 AHR AIDA AKAP13 AKIRIN2 AKT1
AKT2 AKT3 AKTIP ALDOA ALDOB ALG13 ALMS1 ALS2 ALX1 AMD1 AMTN ANAPC4 ANKIB1 ANKRD13C ANKRD17 ANKRD28 ANKRD44 ANXA2 ANXA7 APAF1 APC APOA4 APP APPL1 APTX
AR ARAF ARF6 ARFGEF2 ARFIP2 ARG2 ARHGAP29 ARHGAP5 ARHGEF10L ARHGEF11 ARHGEF12 ARHGEF2 ARHGEF26 ARHGEF28 ARHGEF38 ARHGEF7 ARIH2 ARL1 ARL6 ARRB2 ASCL1 ASNS ATF1 ATG16L2 ATG5
ATM ATP1A1 ATP2C1 ATP6V0E1 ATP7A ATP7B ATR ATRN AURKA AURKC AXIN1 AZI2 B2M B4GALT1 BAIAP2 BARD1 BARX2 BBS7 BCAT2 BCHE BCL10 BCL2 BCL2L11 BCL3 BCOR
BECN1 BIRC2 BLNK BLOC1S6 BMI1 BMP2 BMP4 BMP7 BMPR1A BMPR2 BMX BOC BRAF BRAP BRCA1 BRCA2 BSG BSX BTK BTRC BUB1 BUB1B C18orf32 C2CD3 CA2
CAB39 CACNA1A CACNA1S CACNB2 CALCR CAMK1 CAMK1D CAMK1G CAMK2A CAMK2B CAMK2D CAMK2G CAMK4 CAMKK1 CAMKK2 CAMKV CAMTA2 CAND1 CANT1 CAPZA1 CARD11 CARD9 CARTPT CASK CASP1
CASP10 CASP3 CASP6 CASP8 CASQ2 CAV1 CAV3 CCL11 CCL2 CCL5 CCN2 CCNA2 CCNB1 CCND1 CCND2 CCND3 CCNE1 CCNE2 CCNG1 CCNG2 CCNJ CCNT1 CCNYL1 CD2AP CD38
CD4 CD40 CD8A CD8B CDC37 CDC42 CDC42BPA CDC42BPB CDC42BPG CDC7 CDC73 CDH1 CDK1 CDK10 CDK11B CDK12 CDK13 CDK14 CDK15 CDK17 CDK18 CDK2 CDK20 CDK4 CDK5
CDK5R1 CDK6 CDK7 CDK8 CDK9 CDKL1 CDKL2 CDKL3 CDKL5 CDKN1A CDKN1B CDKN2A CDKN2AIP CDKN2B CDO1 CEBPA CEBPB CELSR1 CERT1 CETN2 CFL1 CFLAR CHEK1 CHRNA1 CHRND
CHUK CIBAR1 CILK1 CIT CLK1 CLK2 CLK3 CLK4 CLN8 CLTC CLU CNR2 COPA COPB1 COPS3 COPS5 CPS1 CREB1 CREBBP CRK CRKL CSDE1 CSF1 CSF2RA CSNK1A1
CSNK1D CSNK1E CSNK1G1 CSNK1G2 CSNK1G3 CSNK2A1 CSNK2A2 CSNK2A3 CTLA4 CTNNAL1 CTNNB1 CTR9 CTSB CUEDC2 CUL1 CUL2 CUL3 CUTC CXADR CXXC5 DAG1 DAPK1 DAPK2 DAPK3 DBH
DBNL DCAF1 DCAF13 DCC DCLK1 DCLK3 DCLRE1C DCSTAMP DDIT3 DDR2 DEAF1 DHX29 DHX40 DICER1 DIPK1A DIRAS3 DLX1 DLX2 DLX5 DLX6 DMPK DNAJA1 DNAJC27 DNER DOCK1
DPYSL2 DRD2 DRD3 DSP DTNA DUSP1 DVL1 DYRK1A DYRK1B DYRK2 DYRK3 DYRK4 ECT2 EDARADD EEF1D EEF1E1 EFCAB7 EGF EGFR EGLN3 EIF2A EIF2AK1 EIF2AK2 EIF2AK3 EIF2AK4
EIF4A3 ELAVL1 ELF3 ELF5 ELOC ELP1 EP300 EPB41L5 EPHA10 EPHA2 EPHA3 EPHA5 ERBB2 ERBB3 ERBB4 ERBIN ERC1 ERCC8 ERN1 ERN2 ESR1 ESRRA ETNK1 EXOC8 EZR
F2R FADD FAF1 FAM91A1 FANCA FARP1 FARP2 FBXW2 FEM1B FEM1C FER FGD4 FGD6 FGF10 FGF2 FGFR1 FGFR2 FGFR3 FGFR4 FGR FKBP1A FKBP1B FKBP4 FKBP5 FLI1
FLNA FLT1 FLVCR1 FOS FOXF1 FOXM1 FOXO3 FRK FRS2 FST FSTL3 FYN FZD3 FZD6 G3BP1 G3BP2 GAB2 GABPB1 GAPVD1 GCH1 GCLM GHRHR GIP GIT2 GJA1
GLI2 GLI3 GLRX3 GLS GNA13 GNAO1 GNAQ GNAS GNB1 GOLGA4 GOLT1B GPAT4 GPR55 GPX1 GPX3 GRAP GRB10 GRB2 GRK1 GRK2 GRK4 GRK5 GRK6 GRK7 GRN
GRSF1 GSK3A GSK3B GSN GSS GUCY2C GZF1 H3-4 H3C13 HACD3 HACE1 HAUS3 HBEGF HCK HCLS1 HDAC1 HDAC2 HDAC3 HDAC4 HDAC6 HECTD1 HERPUD1 HERPUD2 HHEX HIF1A
HIPK1 HIPK2 HIPK3 HIPK4 HMGB1 HMGCS1 HNRNPA1 HNRNPK HOMER1 HOXA5 HOXB2 HOXB4 HOXB9 HPS5 HRAS HSP90AA1 HSP90AB1 HSPA13 HSPA4 HSPA5 HSPA8 HSPA9 HSPB1 HTATSF1 HTT
IBTK ID2 IFI16 IFNAR1 IFNAR2 IFNGR1 IFRD1 IFT88 IGF1R IKBKB IKBKE IKBKG IKZF1 IL10 IL10RB IL20RA IL31RA IL4 IL6ST ILK INHBA INPP5D INSR IPCEF1 IQGAP1
IRAK1 IRAK2 IRAK3 IRAK4 IRF5 IRF6 IRF7 IRS1 IRS2 ITCH ITGA2 ITGA4 ITGA6 ITGB1 ITGB1BP1 ITK ITPR1 ITSN1 ITSN2 JAG1 JAG2 JAK1 JAK2 JAK3 JUN
JUNB KALRN KAT6A KCNH1 KDR KEAP1 KIDINS220 KIN KIT KITLG KLF10 KLHL41 KPNA1 KRAS KRCC1 KRIT1 KSR1 KSR2 LAMA1 LAMB1 LAMC1 LAMTOR5 LARP4 LATS1 LATS2
LCK LEF1 LGALS1 LGALS9 LHX8 LIG4 LILRB1 LIMK1 LIMK2 LLGL2 LMNA LMOD1 LMTK1 LMTK2 LMTK3 LNPK LPAR1 LRRC17 LRRK1 LRRK2 LY96 LYN LYST MAGED1 MAK
MALT1 MAP1B MAP2K1 MAP2K2 MAP2K3 MAP2K4 MAP2K5 MAP2K6 MAP3K1 MAP3K10 MAP3K11 MAP3K13 MAP3K14 MAP3K19 MAP3K2 MAP3K20 MAP3K21 MAP3K3 MAP3K4 MAP3K5 MAP3K6 MAP3K7 MAP3K8 MAP3K9 MAP4K1
MAP4K2 MAP4K3 MAP4K4 MAP4K5 MAPK1 MAPK11 MAPK12 MAPK13 MAPK14 MAPK15 MAPK3 MAPK4 MAPK6 MAPK7 MAPK8 MAPK8IP1 MAPK8IP3 MAPK9 MAPKAPK2 MAPKAPK3 MAPKAPK5 MAPRE1 MARK1 MARK2 MARK3
MARK4 MAST1 MAST2 MAST3 MAST4 MASTL MATK MAVS MAX MB MBNL1 MCC MED1 MELK MGST1 MIB1 MIB2 MIER1 MINK1 MITF MKNK1 MKNK2 MMP12 MMP3 MMP9
MOK MORC3 MPZL1 MSH2 MSN MSX1 MTF1 MTOR MTPN MUL1 MUSK MYBPH MYC MYH10 MYH11 MYH14 MYH6 MYH7 MYH9 MYL1 MYL12A MYL12B MYL2 MYL3 MYL4
MYL6 MYLK MYLK2 MYLK3 MYO1D MYO3B MYOF NBN NCOA3 NCOR1 NCOR2 NDFIP1 NDFIP2 NEDD1 NEDD4 NEDD4L NEK1 NEK11 NEK2 NEK3 NEK4 NEK5 NEK6 NEK7 NEK9
NET1 NEURL1 NF2 NFKB1 NFKB2 NFKBIA NFKBIB NFKBID NFKBIE NGFR NHEJ1 NKIRAS1 NKIRAS2 NKX2-3 NKX2-5 NKX3-1 NLK NLRC5 NLRP2 NLRP4 NME1 NOD1 NOS1 NOS3 NOTCH1
NOTCH2 NOTCH3 NOTCH4 NPR1 NPTN NR2C2 NR4A2 NRAS NRBP1 NRBP2 NRDC NRG1 NTN1 NTRK1 NUAK1 NUAK2 NUB1 NUDT12 ODAM OGA OSTM1 OTUD4 OTUD6B OTUD7B OXR1
OXSR1 OXT PAF1 PAICS PAK1 PAK1IP1 PAK2 PAK3 PAK4 PARG PAX8 PBK PCNA PDCD10 PDGFRA PDGFRB PDIK1L PDPK1 PDPK2P PEAK1 PEBP1 PELI1 PEMT PGR PHB2
PHIP PHKG1 PHKG2 PIAS1 PIK3CB PIK3R4 PIM1 PIM2 PIM3 PINK1 PKM PKMYT1 PKN1 PKN2 PKN3 PKNOX1 PLCG2 PLEKHA1 PLEKHG5 PLK1 PLK2 PLK3 PLK4 PLRG1 PMCH
PML POLR3F PON1 PPARD PPARG PPARGC1B PPAT PPFIA1 PPHLN1 PPM1A PPM1B PPM1D PPP1CA PPP1R12A PPP1R12B PPP1R15B PPP2CA PPP2CB PPP3CA PRAG1 PRDX4 PRKAA1 PRKAA2 PRKAB1 PRKACA
PRKACB PRKACG PRKAG1 PRKAR1A PRKAR2A PRKAR2B PRKCA PRKCB PRKCD PRKCE PRKCG PRKCH PRKCI PRKCQ PRKCZ PRKD1 PRKD2 PRKD3 PRKDC PRKG1 PRKG2 PRKX PRKY PRL PRLR
PRNP PROCR PROX1 PRP4K PRPF4 PSEN1 PSEN2 PSKH1 PSMD10 PSMD9 PTCD2 PTCH1 PTEN PTK2 PTK2B PTK6 PTPN11 PWP1 PXK PYCARD RAB10 RAB11A RAB18 RAB1A RAB21
RAB23 RAB24 RAB27A RAB27B RAB28 RAB29 RAB5A RAB8A RAB8B RAB9A RABL3 RAC1 RAD23B RAF1 RALA RALB RANBP2 RAP1A RAP1B RAP2A RAP2C RAPGEF2 RAPGEF6 RARA RARB
RASA1 RB1 RB1CC1 RBCK1 RBL1 RBL2 RBM18 RCAN1 RCOR1 REL RELA RELB REPS1 RET RFC3 RFFL RFXANK RGL2 RHEB RHOA RHOC RICTOR RIOK1 RIOK2 RIOK3
RIPK1 RIPK2 RIPK3 RNASEL RNF31 RNF34 RNF4 ROBO1 ROCK1 ROCK2 ROR1 RPGRIP1L RPL27 RPL27A RPS6KA1 RPS6KA2 RPS6KA3 RPS6KA4 RPS6KA5 RPS6KA6 RPS6KB1 RPS6KB2 RPS6KC1 RPS6KL1 RPTOR
RRAS2 RREB1 RSF1 RSKR RTF2 RUNX1 RUNX3 RXRA RYK RYR3 S100A12 S100A4 SART1 SASH1 SBK2 SBK3 SCFD1 SCRIB SCYL2 SCYL3 SDCBP SDE2 SEH1L SEMA3C SENP3
SENP5 SENP8 SFN SFXN1 SGK1 SGK2 SGK3 SH2B3 SHARPIN SHC1 SHOC2 SIK1 SIK2 SIK3 SIRT1 SLC18A2 SLC20A1 SLC25A24 SLC30A4 SLC71A1 SLC71A2 SLC9A1 SLF1 SLIT2 SLK
SLMAP SMAD1 SMAD2 SMAD3 SMAD4 SMAD7 SMAP1 SMC3 SMO SMPD3 SNCA SNIP1 SNRK SNX13 SNX27 SNX6 SOCS1 SOCS3 SOCS4 SOCS5 SOD1 SOS1 SOS2 SOX2 SOX8
SP1 SP3 SPAG9 SPATA13 SPEG SPIB SQSTM1 SRC SRF SRI SRMS SRP19 SRP72 SRP9 SRPK1 SRPK2 SST STAM2 STAP2 STAT1 STAT2 STAT3 STAT5A STAT5B STK11
STK17A STK17B STK24 STK25 STK26 STK3 STK31 STK32B STK32C STK33 STK35 STK36 STK38 STK38L STK39 STK4 STK40 STRADA STRADB STRAP STUB1 STX3 STXBP3 SUMO1 SUMO2
SYK SYTL2 TAB2 TAF11 TAF5 TANK TAOK1 TAOK2 TAOK3 TARS1 TAX1BP1 TBC1D15 TBCE TBCK TBK1 TBX3 TCAP TCF7L2 TEC TEK TERF1 TERF2 TESK2 TEX14 TFG
TGFB1 TGFBR1 TGFBR2 TIFA TINF2 TLK1 TLK2 TLR1 TLR2 TLR3 TLR4 TLR7 TLR9 TMEM9B TMOD1 TMUB2 TNF TNFAIP1 TNFAIP3 TNFRSF10B TNFRSF11A TNFRSF11B TNFRSF19 TNFRSF1A TNFRSF1B
TNFSF10 TNFSF11 TNIK TNIP2 TNK2 TNKS2 TNNC1 TNNC2 TNNI1 TNNI2 TNNI3 TNNI3K TNNT1 TNNT3 TOB2 TOM1L1 TOP1 TOR1A TOR1B TP53 TP63 TP73 TPM1 TPM3 TPX2
TRADD TRAF1 TRAF2 TRAF3IP2 TRAF4 TRAF5 TRAF6 TRAF7 TRDMT1 TRIB1 TRIB2 TRIB3 TRIM13 TRIM16 TRIM27 TRIM38 TRIM40 TRIO TRPA1 TRPC1 TRPC4AP TRPM6 TSC1 TSG101 TSHZ3
TSNAX TSSK4 TTBK1 TTBK2 TTK TTN TUBB TUBB4A TUFT1 TWSG1 TXNRD1 UBC UBD UBE2D1 UBE2D2 UBE2D3 UBE2E3 UBE2G1 UBE2I UBE2K UBE2N UBE2Q2 UBE2V1 UBE2V2 UBE3A
UBFD1 UBQLN1 UBQLN2 UBTD2 UBXN2A UBXN8 UCHL3 UEVLD UHMK1 ULK1 ULK2 ULK3 ULK4 URI1 UROS USF2 USP1 USP14 USP15 USP2 USP24 USP33 USP38 USP47 USP7
USP8 USP9X UTP15 VAPA VAV1 VAV2 VAV3 VCAM1 VCP VCPIP1 VDR VEGFA VEGFB VKORC1 VPS36 VPS37A VPS54 VRK1 VRK2 VRK3 WAPL WASL WDR11 WDR12 WDR43
WDR47 WDR77 WEE1 WNK3 XDH XPA XPO1 XRCC4 XRCC5 XRCC6 YES1 YWHAB YWHAE YWHAG YWHAH YWHAQ YWHAZ ZAP70 ZBTB35 ZDHHC13 ZDHHC17 ZEB2 ZNF22 ZNF354A ZNF675
ZWILCH
